Organism: Gallus gallus
Source: Gene Ontology annotations
Aspect: biological process
Evidence codes: IEA electronic annotation

Genes annotated directly: involved in, IEA (7):
SLC25A29, LACAAT2L, PQLC2, SLC7A2, SLC7A3, SLC7A6, SLC7A1

GO term: L-lysine transmembrane transport
The directed movement of L-lysine across a membrane.
Identifier: GO:1903401
Parent terms: is a L-lysine transport; is a L-alpha-amino acid transmembrane transport
Child terms with annotated genes: L-lysine import across plasma membrane (2)
